# neuropeptide hormone activity

Organism: Mus musculus
Source: Gene Ontology annotations
Aspect: molecular function
Evidence codes: IBA biological aspect of ancestor; IDA direct assay; IEA electronic annotation; IMP mutant phenotype; ISO sequence orthology; ISS sequence or structural similarity; TAS traceable author statement

The action characteristic of a neuropeptide hormone, any peptide hormone that acts in the central nervous system. A neuropeptide is any of several types of molecules found in brain tissue, composed of short chains of amino acids; they include endorphins, enkephalins, vasopressin, and others. They are often localized in axon terminals at synapses and are classified as putative neurotransmitters, although some are also hormones.

Genes annotated directly (21):
- Adcyap1 (adenylate cyclase activating polypeptide 1): enables, TAS PMID:9729410; IEA; ISS; IBA; 1 more
- Agrp (agouti related neuropeptide): enables, IDA PMID:9311920; ISS; IBA; IEA; 1 more
- Cartpt (CART prepropeptide): enables, TAS PMID:10612705; IEA
- Cck (cholecystokinin): enables, IDA (occurs in gut) PMID:15374756; IEA; IBA; ISO
- Ecrg4 (ECRG4 augurin precursor): enables, ISO
- Gal (galanin and GMAP prepropeptide): enables, ISS; IBA; IEA; ISO
- Ghrh (growth hormone releasing hormone): enables, IEA; IBA
- Grp (gastrin releasing peptide): enables, ISO; IBA; IEA
- Npff (neuropeptide FF-amide peptide precursor): enables, IEA; IBA; ISO
- Nppa (natriuretic peptide type A): enables, IEA; ISO
- Nppc (natriuretic peptide type C): enables, TAS PMID:8897953
- Nts (neurotensin): enables, TAS PMID:10390649; IEA
- Pdyn (prodynorphin): enables, ISS PMID:10657497
- Pyy (peptide YY): enables, IDA (occurs in brain) PMID:15374756; IBA; ISO
- Qrfp (pyroglutamylated RFamide peptide): enables, ISS; IBA; IEA; ISO
- Spx (spexin hormone): enables, IEA; ISS; IBA; ISO; 1 more
- Tac1 (tachykinin 1): enables, ISO
- Ucn2 (urocortin 2): enables, IDA PMID:23493376; IEA; ISO
- Ucn3 (urocortin 3): enables, TAS PMID:11416224; IDA (has input Crhr2; part of energy homeostasis) PMID:17360501; IEA; ISO
- Vgf (VGF nerve growth factor inducible): enables, IMP PMID:10433265; IEA; IBA
- Vip (vasoactive intestinal polypeptide): enables, IEA; ISS; IBA; ISO

Genes annotated directly: enables, IBA; ISO; IEA (5):
- Cort (cortistatin)
- Avp (arginine vasopressin)
- Prlh (prolactin releasing hormone)
- Hcrt (hypocretin)
- Oxt (oxytocin)

Genes annotated directly: enables, IBA (4):
- a (nonagouti)
- Nmb (neuromedin B)
- Npy (neuropeptide Y)
- Ppy (pancreatic polypeptide)

Identifier: GO:0005184
Synonyms: neurohormone
Parent terms: is a hormone activity; is a neuropeptide activity
Child terms with annotated genes: neurohypophyseal hormone activity (2)
